SP7 (Sp7 transcription factor)
Homo sapiens, ChEA3 tissue library, other lower GI

Content: genes co-expressed with the factor in samples of this tissue

Co-expressed genes (300):
HMGB1P38, AC007390.4, RP11-795H16.2, OR4D1, CCT8L2, BRIX1P1, KRT19P3, CABP5, VTI1BP1, SMCP, PHB1P5, RP11-822E23.4, C11orf91, RP11-54D18.4, RP11-477G18.2, BCLAF1P1, RP11-325P15.2, NPM1P18, RPL7AP26, RPL5P32, RP11-1166P10.7, AP000354.2, FIMP1, RP11-307E17.9, ATP5MC1P4,
KRTAP5-1, DUSP21, CTD-2014N11.1, TAFA3, UROC1, RPL12P23, FOXD4L1, TERB2, AIMP1P1, RP11-185N2.1, RP11-681N23.1, SLC25A6P4, RP11-1109M24.13, RP11-346D6.4, AC079781.8, SERPINB11, GOLGA6L3P, RP11-134F2.7, RP11-747H12.4, FOXD4L6, RP11-799D4.1, RP11-536C10.14, MTND1P4, AC092106.1, PSMD10P3,
AC002366.3, HNRNPLP1, OTOS, GAPDHP21, FDPSP5, RPL35AP32, RP11-382N13.3, HBQ1, RP3-323K23.3, MTATP6P3, PSMA8, HNRNPKP2, HNRNPKP1, RBMY2FP, SPATC1, RP11-844G16.1, RP11-448G4.2, CEND1, PCNPP5, H2AC7, CTA-268H5.9, UQCRBP1, CTD-2290C23.1, AC008155.1, RP4-593M8.1,
RP13-1032I1.10, MTCYBP3, EIF3FP3, RPL7P7, RP3-445O10.1, GSC, UPF3AP2, P2RX6P, H3P16, RP11-829H16.2, CAND2, RP11-433O3.1, CCT6B, DPRXP4, OR7A19P, GOLGA8VP, SPATA8, PTP4A2P1, CBLN1, RP1-22N22.1, IFITM5, LURAP1, RP11-156P1.2, FAHD2B, RP11-281O15.5,
CRABP1, UBE2CP3, SEC14L5, RP11-701I24.1, SHC2, KCNE2, EFCAB3, RP11-307I14.2, ELFN1, HSPD1P1, RP11-537I16.2, AC008268.2, FAR1P1, PMS2P5, AC080125.1, POLR3D, AC005086.1, GRIN2C, FHP1, WFDC1, AC017035.2, PNKP, EMBP1, CYP2D8P, EGFL6,
ENTREP2, LINGO1, CRMP1, RPL19P11, TPI1P4, NFE2, CDK20, TMEM150C, PBX4, ANKRD36BP2, HMGB1P48, OLIG3, RP11-123C21.2, TNFRSF18, ATP1B2, CTC-444N24.9, PHYHIP, RP11-551L14.4, CDC20P1, ADORA1, CCNJL, RP11-747H7.1, CTD-2369P2.10, CTD-2045M21.1, RP3-395C13.1,
NPR2, CTD-2207O23.12, ZBTB7A, KRT37, GS1-184P14.2, LINGO3, CTC-512J14.7, CTD-2015B23.2, MDGA1, HEYL, PSTPIP1, FRG2C, GPC2, FTOP1, KLF2P4, RP11-325E5.4, ACTG1P11, ACTG1P2, HMGN1P15, RP11-715L17.1, AC008280.3, RP11-400G3.3, TULP1, ROPN1B, SDK2,
SERPINB10, RPL6P8, RP11-58A11.2, RPL17P22, RPL35AP21, BANF1P3, ATF4P4, RPL3P10, RP11-459A10.1, RP1-169K13.3, YKT6, C22orf31, NRIP2, MMP24, ZC4H2, RP1L1, SLC17A7, HMGB2P1, PROB1, IBSP, RP11-734J24.1, RPS4XP7, AC023491.2, NPM1P14, RPS19,
ABC13-47656900H15.1, RP11-12A20.6, PIMREG, HMGB1P5, KLHDC8B, RHOD, ACTG1P23, OR7E29P, RP4-728D4.3, DDX11L5, RP11-382J24.2, CDR2L, RP11-73M18.2, AL136097.1, VGLL4, RCOR2, E2F1, ZNF3, RPSAP26, FNDC8, BBS4, RPL21P131, L2HGDH, RPS3AP5, RP11-630I5.1,
ARMC10, RCVRN, TAX1BP3, RBAK-RBAKDN, NGF, ANKRD19P, NCDN, KRTAP5-9, HNRNPA1P15, ISLR2, RPL12P2, PSMA6P2, ZNF575, APOOL, CTC-260F20.3, SPACA3, SHISAL2B, RAMAC, RP11-190C22.1, LRP5L, MAP3K7CL, OR51E2, POLR3DP1, ZBTB49, C11orf65,
AZU1, FRG1FP, KLK4, GINS2, PNPLA3, TRIB2, KARS1P1, FBXO46, AURKC, GGT3P, DRD2, C1QTNF8, RP11-2C24.9, SHCBP1L, PGM5P2, ADAMTS10, FP325331.1, CTC-559E9.13, C2orf68, CLEC4F, NDE1P2, PHF23, CELA2A, MAGEL2, SEMA5B,
PRKACA, RHOXF1, RP11-109P14.8, VSTM4, HGFAC, CCDC152, AC083899.3, DOK7, TRPC5, CYLC2, PCMT1, MRGPRF, MEX3A, SCCPDH, BTF3P11, TMEM35A, TMEM87A, TIMELESS, ZNF275, HMGB1P20, GARIN5A, NACC1, SLC2A11, CCDC163, KLK14
